Gene list: TG(22:1(13Z)/18:3(9Z,12Z,15Z)/22:6(4Z,7Z,10Z,13Z,16Z,19Z))
Species: Homo sapiens
Database: Harmonizome dataset HMDB Metabolites of Enzymes
Link: http://www.hmdb.ca/metabolites/HMDB51814
Set type: metabolite
Association: protein-metabolite associations by manual literature curation
Measurement: association by literature curation

Genes (34):
APOA5, LIPF, APOC3, LIPA, LIPC, MTTP, SLC27A1, PNLIPRP1, APOB, PNPLA3, MOGAT2, CD36, PNPLA4, APOE, PLB1, CPT1B, P4HB, MOGAT1, CPT1A, PNLIPRP2, MOGAT3, CETP, DGAT1, DGAT2, LIPG,
CEL, MGLL, LIPE, LPL, CPT2, APOA1, CES1, PNLIP, APOA4
